# ATXN7L3 (ataxin 7 like 3)

Organism: Homo sapiens
Source: ChIP-Atlas target genes
Method: ChIP-seq peaks within 1 kb of the transcription start site, averaged over public experiments; at most 1,000 genes are listed

Genes ranked by mean peak score (1000):
HSP90B1 HERPUD1 HSPA5 PDIA4 MTRNR2L2 CALR IER3 PDIA6 MANF MTRNR2L8 ASNS JUND ATF3 DDX19B AARS1 TRIB3 SDF2L1 HYOU1 TRIB1 ERRFI1 DDIT3 CHAC1 P4HB PPIB DCBLD2
EGR1 TMED7-TICAM2 TMED7 FLOT1 XBP1 PDIA3 ATP2A2 AREG ITPRID2 ANXA3 JUN PHLDA1 KLF6 SEL1L TMEM50B HMGCS1 DNAJC3 MTHFD2 PDP1 AP3S1 ID1 CRELD2 ALG12 ANKRD40 MIS12
DERL2 TES SLC7A11 CANX SESN2 SLC39A14 DDIT4 MET CTBS PYCR1 PCK2 NRL TRIM25 TMSB10 TSEN15 TXNDC11 PSAT1 FASN GARS1 THAP5 DNAJB9 ANKRD10 PAN2 SLC33A1 KMT2A
UBE2J1 STK40 ACTB H1-2 SRSF2 MFSD11 KMT5B ARRDC4 UGDH SLC7A5 MYH9 SLC38A2 SLC16A6 ARSG DDX59 STARD4 H4C15 H4C14 EREG H1-4 RBCK1 POLDIP3 H2BC21 H2AC21 H2AC20
NANS FNDC3B TBCCD1 DNAJB11 STC2 COMMD10 SGK3 IER5L SMARCD2 SREBF1 IRF2BPL PMAIP1 SURF4 SIL1 EEF1A1 H2BC4 H2AC6 VCP FOSL1 CLTC SCD MKNK2 BRWD1 ZNF165 PAM
MSMO1 EDEM1 CEBPG CRELD1 COTL1 LARP1B SYVN1 H4C11 MTHFD1L H3-3B H4C12 CBX4 MYDGF MYC MTF2 EIF2S2 YARS1 S100PBP DUSP2 IBTK H3C13 DCXR PTP4A1 ASPH FOSL2
HSD17B7 CCN1 CAV1 TMEM9 CCDC85B DUSP5 RHOB H2BC5 TRIM27 CEBPB IDI1 CDCP1 EIF1 SNX9 EIF2AK3 GPCPD1 ZFAND5 OTUD7B SOCS1 DPY19L4 BBS10 MVD SARAF TUBB4B STIP1
SIAH2 MTAP MALL CYCS EPHA2 NR4A1 ZNF143 MAT2A MYL12A INO80D DNAJC25-GNG10 DNAJC25 ARL14EPL DESI2 ATAD2 NOXA1 MT1E CAV2 TUBB2A CIRBP TXNRD1 NFE2L2 TSPAN10 SQSTM1 NPLOC4
TUBB3 BHLHE40 SELENOT CITED2 MMAA FAM3C SETX TDG SLC7A1 MXD1 GBA1 CTBP2 SERP1 PHLDA2 H2BC15 H2AC15 EIF2A RAD54L2 NSFL1C HNRNPA3 PPFIBP1 MAP1LC3B GADD45A FBXO31 TACC2
DKK1 UBE2H H3C2 CLIP1 WDR25 WARS1 ODC1 EGLN1 TNFRSF10B SAMD4A RPL13 DNAJB1 HSPE1-MOB4 HSPE1 HSPD1 FOXK2 SIRT4 IMPDH2 BMERB1 SELENOK CCNG2 PNRC1 NFKBIA JUNB INSIG1
TNFSF9 DUSP4 CCDC97 ADGRG6 NOCT GEM SREBF2 H4C1 H3C1 DRG2 RNF141 ESYT2 NFAT5 KRT19 DST BEND6 RCOR3 KAZALD1 DSTN CLDND1 BFSP1 NDUFS7 POFUT3 SH3D19 CLOCK
ACSF3 YAP1 NR4A2 SLC33A2 ERAP1 ARHGAP29 ZC3H12C N4BP2 RSPH3 RPN1 CDV3 H2BC18 TOB2 SLC38A10 RHBDD1 IRS1 LPIN1 EPM2A RSAD1 PNP PIM3 TMEM198 RPSA RHOQ CHPF
ATP6V1E2 RBM12B MLEC FOS TMED10 HMGCR FUS CYB561 KLF7 DOCK7 MAN1A2 MARK2 HECTD1 BCAR1 SEC31A KITLG RCAN1 MCL1 FAM241A BTG1 NT5E EZR JPT1 YBEY MCM3AP
GTF2IRD2B DDX17 SIAH1 PHIP CAMK2D VPS37C OGT DEK UNK UBC SMURF2 PLPP5 KRT18 ITPRIPL2 HS3ST1 ACSL3 SRRM2 SLC3A2 FEM1C NXF1 NDRG1 H3C15 H3C14 FBXW4 BAIAP2L1
SOWAHC SEPTIN10 RPLP1 JOSD1 IPO7 GULP1 SRF IQANK1 SACK1H TRAM1 SLC22A31 MED13L EXT1 PLPP1 FOXJ3 TTI2 RNF19A PRELID3A PRMT2IP SLC35B1 PDXDC1 OPLAH DSTYK ARAP2 SELENOS
PRRC2A ITGB1 PUS7 H2BC26 H2BC17 H2AC25 H2AC17 GPRC5A FDFT1 WDR1 UBE2D2 RPS20 ING5 KATNBL1 SCYL1 RIPK2 GCLC C15orf61 RPL8 CEBPD STEAP3 LENG9 ITGB3BP EFCAB7 CEBPA
ARHGEF35 PTMA MAFF LPP HOXB9 CCSER2 SYNPO2 LYSMD3 GALNT7 EEF2K DUS1L DDOST COQ2 CNPY3 ATP13A3 AZIN1 UBE2S SPAG9 RBM12 PFN2 KLF5 CPNE1 CCDC7 MED23 CD55
SRD5A3 MRPS18B DNPH1 SYBU SPATA1 SEC61A1 RNF135 GNG5 DUSP1 SLC16A3 PDIA5 MCMBP CLK1 AGAP11 SLC20A1 SAMD13 PKM NBN CCDC71L TPD52 SNX5 SMAD3 SET MGME1 ZSWIM7
TTC19 TPM4 TMEM214 PLK3 PEX3 PDXK NOTCH2NLA NFKB2 HNRNPH1 EHD1 ECI1 ADAT2 VWA8 SLC25A15 SH3RF1 MSX1 C1orf53 ARHGEF5 AGPAT5 SOCS3 SERPINB1 NUCB2 LRRC8B H2AX CTNNA1
TOB1 TLK2 RUSF1 LOC114841035 FKBP2 DYNLL2 DNAJB2 COMMD2 ZC3H7A YWHAH TRAF7 SENP6 PTMS IARS1 H3-3A CREM CCDC110 CAPZB CAPN2 B3GLCT VPS13B UBE3B TACO1 RAP2B HERPUD2
DNMBP ZER1 TMED9 RPL3 MTDH LRP6 JMJD1C GORASP2 SLC35F2 RGPD2 RGPD1 AURKAIP1 ATP1B1 TGFBR2 STAMBPL1 SPOPL RTN4 PPP5D1P PPIL1 DDX60 CDR2L CALM3 USP22 UBE2V2 SORBS3
RPL31 H1-0 TRMU TRIP4 SOCS6 PDE4B LRATD2 KLF4 GRK5 CSRP1 ZNF652 GPAT3 TSLIG3B ACVR1 ZBTB4 SPRED1 SPPL2A PPP1R15B POLR2A MISP3 MAN2C1 YJU2B YWHAZ USP17L5 USP17L30
USP17L29 USP17L28 USP17L27 USP17L26 USP17L25 USP17L24 SLC30A5 RPL10A ARHGEF12 ZNFX1 MT2A HPS6 GADD45GIP1 FOXO3 BCL2L1 ZNF672 ZC3H6 STMP1 POLR3D MTUS1 MBNL1 KLF10 DUSP16 DNAJC1 C10orf95
PABPC4 AP1AR USP3 UPF1 TIMM44 RCN1 AHR USP30 PAG1 LMAN2 UNC5A STX18 SPINT2 RUFY1 NFIL3 KHDRBS1 HTR7 GPD2 GNAI2 ENDOD1 EIF4A2 ATXN2 PXT1 PHF3 KCTD20
HSD17B12 DYRK2 ADNP SHTN1 RRBP1 RPLP0 PDLIM3 NR4A3 H2BC13 H2AC13 VCL USP24 TNFRSF12A PDLIM5 NUDT19 TMEM41A RPL27 PCTP PANK3 LZTR1 FRMD5 CHAMP1 CDC42EP1 PEX39 C17orf75
ZNF18 MFAP3L HIF1A TRIM65 SLC24A1 SEC24D RPL6 PTPN11 NXN MKRN2 LRRC37A3 INTS14 CPOX YWHAE MAP3K5 ZNF706 TATDN2 SLC5A3 S100A6 PCYT1A PARP2 MRPS6 IMPACT DHRS12 ZMYM4
SLC38A1 PEX2 NOTCH2 HSPA9 GTF2H2C_2 GTF2H2C FHIP2A CMIP CKS2 BAG2 ARF1 AMOTL2 ACP7 USPL1 USP25 UGGT1 TBC1D13 TAF1D SSR3 RAD23B PRNP PARVA IST1 IMMT HMGB1
HEXIM2 ELF3 BKGD ZNF217 TSPYL2 PPIA MSTO1 ARL6IP4 TPRN SRXN1 LYPLA1 LDHA GABPB2 ELF2 CXCL2 CAPN3 ATXN7L1 YTHDF2 SLCO4A1 SFPQ RABEP1 PLK2 PCNX4 LRRC58 KRT80
G3BP1 DCBLD1 CST3 CALM1 AKAP12 ZFAND6 TRIM33 TPT1 THEM4 NT5C IRF1 CCNL1 ANKRD18A UNC5B TONSL RPL10 NOTCH2NLC INTS12 GSTCD VAPA TMSB4X RBBP6 PRKCZ PCBD2 PAFAH1B1
INTS1 C11orf24 SUPT3H RPL36 RAB6A PTEN PDCD2 NGRN MC1R KLLN GEMIN7 EIF4EBP1 CTNNB1 WDR74 USP42 UGP2 ST8SIA6 SLC39A10 SLC35F5 SLC29A2 SEMA3C PCIF1 MAF1 GBE1 ARHGAP42
STK3 SGPL1 SETD5 SACS RUNX1 RPL5 PISD MARCHF7 HES4 CSNK1D ZFP36 UBA5 TMEM184A RPS3A RDX OSMR H4C4 GNAI1 FUT8 CORO1C ASPSCR1 ACAD11 ZNF398 TRIP13 SLTM
SLC39A13 RPS2 PLEKHA1 NDUFAF6 LURAP1L LMX1B LMO4 INPP1 FXN FAM227B ERBB3 EBAG9 DTWD1 DLX4 DHRS7 CPSF6 CIBAR1 BRD9 BRD2 BBX ARID1A ZNF598 USP12 URGCP UBE2D4
TM9SF3 SNX25 ROM1 RCC1 PPM1B PIEZO1 PDE8A MAGT1 KMT2D FZD6 EML3 C12orf57 ANKRD46 ZYX URGCP-MRPS24 UBE2O TRAF4 TLCD5 RNF7 RESF1 NTMT1 NDFIP1 LIG3 LDLR ID3
FGD4 FAM131B DIS3L CCDC149 BTG2 ATP2B1 AMZ2 AANAT VARS2 TRDMT1 TMEM242 RNF145 REL ISL2 HMGA2 GTF2H4 EDC4 CNN3 CLIC4 C6orf132 ARF4 WDR11 TSC22D2 TP53RK SAC3D1
RTTN RHEB RHBDF2 PDF MDM2 GNAL TXNRD3 TMED2 TBL1XR1 STT3B PYGO2 PRKAB2 PLEKHG1 LOC101928120 ITPKC H6PD F3 COQ8B CLDN7 CHD1L B4GALT5 ZNF248 TGFA RHPN1 RAB33B
PPP6R1 PANK2 NMNAT1 LZIC JUP FTH1 DYNLT1 CNOT3 ODAD2 TRIM47 TMC7 SLC16A5 RNF139 PARD6B NIPAL2 H1-10 GPT2 CLNS1A CCNI TIGD2 SCAF4 RRP8 RABGGTA LTBP3 ITPRIP
ILK ERN1 TRIM5 SERINC5 PRDM4 OSBP MOB3A KCTD2 JRK IZUMO4 HSPB1 HACD2 DNAJB12 CSKMT CENPV C11orf98 ATP5PD ZNF341 SFXN4 SDR42E1 RRAS2 RPL12 PVR PTPRK PRKAR1A
PLEC MRPL44 MICALL1 LRSAM1 LRFN4 LPGAT1 KRT23 KCMF1 H2BC12 H2AC12 GLTPD2 FBXO30 DYNLL1 DRAM1 CLDN4 CDC37L1 C17orf113 BCL9L ANXA2 ZNF746 ZNF487 TNFRSF21 TIRAP STX16 RPL13A
REXO4 PTBP1 NCOA6 MYO1C MRPL12 MPPE1 HNRNPA1 FBXO48 FAM177A1 EEF2 CLCC1 CBX5 BANP APLF ANXA7 VRK2 TVP23B SMAD1 SIPA1L1 LMNA JAK1 HEMK1 MTRFR XPOT VPS9D1
TMBIM1 TFAP2A SP6 SLC25A37 SEC11C PIK3R1 NOTCH1 MYOF KRCC1 INTS6 H3C4 H2BC7 H2AC7 GDF15 DUSP14 B4GALNT1 ACTR1B ZNF668 ZNF646 WEE1 IFT56 TEAD1 ST6GALNAC2 SLC25A51 RCOR1
